Pallidopyramidal syndrome
Homo sapiens, Enrichr library Rare Diseases AutoRIF Gene Lists

Set type: genes associated with a disease
Resource: https://amp.pharm.mssm.edu/geneshot/

Genes (11):
- ATP13A2 (ATPase cation transporting 13A2)
- C19orf12 (chromosome 19 open reading frame 12)
- CASP3 (caspase 3)
- ERG (ETS transcription factor ERG)
- FBXO7 (F-box protein 7)
- PLA2G6 (phospholipase A2 group VI)
- PRKN (parkin RBR E3 ubiquitin protein ligase)
- SKP1 (S-phase kinase associated protein 1)
- SNCA (synuclein alpha)
- SOX6 (SRY-box transcription factor 6)
- SPG11 (SPG11 vesicle trafficking associated, spatacsin)
